GO term: error-free translesion synthesis
Species: Arabidopsis thaliana
Database: Gene Ontology annotations
Description: The conversion of DNA-damage induced single-stranded gaps into large molecular weight DNA after replication by using a specialized DNA polymerase or replication complex to insert a defined nucleotide across the lesion. This process does not remove the replication-blocking lesions but does not causes an increase in the endogenous mutation level. For S. cerevisiae, RAD30 encodes DNA polymerase eta, which incorporates two adenines. When incorporated across a thymine-thymine dimer, it does not increase the endogenous mutation level.
Identifier: GO:0070987
Parent terms: is a translesion synthesis
Aspect: biological process
Evidence codes: IBA biological aspect of ancestor

Genes annotated directly (1):
- REV1 (DNA-directed DNA polymerase): involved in, IBA
